Organism: Macaca mulatta
Source: Gene Ontology annotations
Aspect: biological process
Evidence codes: IEA electronic annotation

Genes annotated directly (1):
- CXCL13 (C-X-C motif chemokine ligand 13): involved in, IEA

GO term: endothelial cell chemotaxis to fibroblast growth factor
The directed movement of an endothelial cell in response to the presence of fibroblast growth factor (FGF).
Identifier: GO:0035768
Parent terms: is a cell chemotaxis to fibroblast growth factor; is a endothelial cell chemotaxis
